Organism: Candida dubliniensis CD36
Source: Gene Ontology annotations
Aspect: biological process
Evidence codes: IEA electronic annotation

Genes annotated directly (3):
- KIN3 (serine/threonine protein kinase): acts upstream of or within, IEA
- PGA63 (Pga63p): acts upstream of or within, IEA
- SKP1 (SCF ubiquitin ligase subunit): acts upstream of or within, IEA

Further genes annotated to more specific terms (10):
- CD36_72430 (Ran guanyl-nucleotide exchange factor)
- VPS4 (AAA family ATPase)
- FEN1 (fatty acid elongase)
- CD36_15730 (diacylglycerol kinase)
- FAS2 (trifunctional fatty acid synthase subunit)
- CD36_61060 (putative karyogamy protein)
- CD36_03960 (nucleoporin)
- SMP2 (phosphatidate phosphatase)
- CD36_72380 (bifunctional diacylglycerol cholinephosphotransferase/ethanolaminephosphotransferase)
- ACC1 (acetyl-CoA carboxylase)

GO term: nuclear envelope organization
A process that is carried out at the cellular level which results in the assembly, arrangement of constituent parts, or disassembly of the nuclear envelope.
Identifier: GO:0006998
Synonyms: nuclear envelope organisation
Parent terms: is a membrane organization; part of nucleus organization; part of endomembrane system organization
Child terms with annotated genes: nuclear membrane organization (11)
